DCAF7 (Homo sapiens): relations recorded in curated interaction databases

DCAF7 interacts with ACTC1 (IntAct) [PMID 35016035]; AGO2 (BioGRID) [PMID 24778252]; AHCY (IntAct) [PMID 28877994]; ALDH1L1 (IntAct) [PMID 35016035]; AMBRA1 (IntAct/BioGRID) [PMID 27173435, 30166453]; ANKS6 (IntAct/BioGRID) [PMID 27173435]; APP (BioGRID) [PMID 21832049]; AR (BioGRID) [PMID 35785414]; ARHGAP11A (BioGRID) [PMID 32203420]; ARID5A (IntAct/BioGRID) [PMID 24981860]; ATN1 (IntAct/DIP) [PMID 25519132, 32814053]; ATP13A2 (IntAct/BioGRID) [PMID 22645275]; ATXN1 (IntAct/BioGRID) [PMID 25959826]; ATXN2 (BioGRID) [PMID 33961781]; AURKA (BioGRID) [PMID 23443559]; AURKB (IntAct/BioGRID) [PMID 32707033]; AUTS2 (IntAct/DIP/BioGRID) [PMID 25519132, 27705803, 28514442, 33961781, 35016035, 37689310]; B2M (IntAct) [PMID 28169297]; B9D2 (IntAct/BioGRID) [PMID 26638075]; BACH1 (BioGRID) [PMID 31257023]; BAP1 (BioGRID) [PMID 35446349]; BARD1 (BioGRID) [PMID 22990118]; BBS12 (IntAct/BioGRID) [PMID 27173435]; BCOR (BioGRID) [PMID 24981860, 33722704]; BIRC2 (IntAct/BioGRID) [PMID 23524849].
DCAF7 interacts with BIRC3 (IntAct/BioGRID) [PMID 23524849, 30948266]; BMPR1B (BIND/BioGRID/HPRD) [PMID 15761153]; BRCA1 (BioGRID) [PMID 26831064]; BRD1 (BioGRID) [PMID 31753913]; BRD4 (BioGRID) [PMID 32416067]; BRINP1 (BioGRID) [PMID 37689310]; BRPF3 (BioGRID) [PMID 31753913]; C10orf71 (IntAct/BioGRID) [PMID 28514442, 33961781]; CALCOCO2 (BioGRID) [PMID 33545068]; CAMSAP3 (IntAct/BioGRID) [PMID 27173435]; CAPZB (BioGRID) [PMID 35271311]; CASP6 (IntAct) [PMID 32814053]; CBX4 (IntAct/BioGRID) [PMID 27705803]; CBX6 (IntAct/BioGRID) [PMID 27705803, 28514442, 33961781]; CBX7 (IntAct/BioGRID) [PMID 21282530]; CBX8 (IntAct/BioGRID) [PMID 27705803]; CBY1 (IntAct/BioGRID) [PMID 27173435]; CCDC40 (IntAct/BioGRID) [PMID 27173435]; CCND1 (BioGRID) [PMID 33854235]; CCNF (BioGRID) [PMID 36114006]; CCT2 (IntAct/BioGRID) [PMID 25342745, 27705803, 28514442, 33961781, 35016035, 37689310]; CCT3 (IntAct/BioGRID) [PMID 25342745, 27705803, 28514442, 33961781, 37689310]; CCT4 (IntAct/BioGRID) [PMID 25342745, 27705803, 28514442, 33961781]; CCT5 (IntAct/BioGRID) [PMID 25342745, 27705803, 28514442, 33961781]; CCT6A (IntAct/BioGRID) [PMID 25342745, 27705803, 28514442, 33961781, 37689310].
DCAF7 interacts with CCT6B (IntAct/BioGRID) [PMID 27705803, 33961781]; CCT7 (IntAct/BioGRID) [PMID 25342745, 27705803, 28514442, 33961781]; CCT8 (IntAct/BioGRID) [PMID 25342745, 27705803, 33961781, 35016035]; CDC25A (BioGRID) [PMID 28675297]; CDK11A (BioGRID) [PMID 36736316]; CDK11B (BioGRID) [PMID 36736316]; CDK17 (IntAct/BioGRID) [PMID 27173435]; CDK2 (IntAct) [PMID 35016035]; CDK5RAP2 (IntAct) [PMID 35709258]; CEP170 (IntAct/BioGRID) [PMID 27173435]; CEP57 (BioGRID) [PMID 23443559]; CEP76 (IntAct/BioGRID) [PMID 23443559, 35016035]; CFAP410 (IntAct/BioGRID) [PMID 27173435]; CFTR (IntAct) [PMID 36012204]; CIC (BioGRID) [PMID 29844126]; CLASP2 (IntAct/BioGRID) [PMID 27173435]; CLEC16A (BioGRID) [PMID 36538041]; CLTC (BioGRID) [PMID 37689310]; COL4A1 (BioGRID) [PMID 37689310]; COPS6 (IntAct/BioGRID) [PMID 21145461]; COQ8A (IntAct/BioGRID) [PMID 32707033]; CRTC3 (IntAct/BioGRID) [PMID 27173435]; CSNK2A1 (IntAct/DIP/BioGRID) [PMID 20543829, 25519132, 25852190, 27705803, 28514442, 32707033 and 3 more]; CSNK2A2 (IntAct/DIP/BioGRID) [PMID 23455922, 25519132, 27705803, 28514442, 32707033, 33961781 and 3 more]; CSNK2A3 (BioGRID) [PMID 36736316].
DCAF7 interacts with CSNK2B (IntAct/DIP/BioGRID) [PMID 20543829, 25519132, 27705803, 33961781, 35271311]; CTBP1 (IntAct) [PMID 35016035]; CTBP2 (IntAct/BioGRID) [PMID 35016035, 35271311]; CTTN (IntAct) [PMID 28877994]; CUL2 (IntAct) [PMID 21145461]; CUL3 (BioGRID) [PMID 35563538]; CUL4A (IntAct/BioGRID) [PMID 21145461, 31155351, 35831314]; CUL4B (IntAct/BioGRID) [PMID 21145461, 31155351]; CUL5 (IntAct/BioGRID) [PMID 21145461]; DCAF11 (BioGRID) [PMID 35831314]; DCAF6 (BioGRID) [PMID 35831314]; DCAF8 (BioGRID) [PMID 35831314]; DCD (BioGRID) [PMID 37689310]; DDA1 (IntAct/BioGRID) [PMID 27173435, 31155351]; DDB1 (BioGRID) [PMID 16949367, 31155351, 31257023, 35831314]; DIAPH1 (IntAct/BioGRID) [PMID 16887337, 27705803, 28514442, 33961781, 35016035]; DISC1 (IntAct) [PMID 29961565]; DNAJC19 (BioGRID) [PMID 33957083]; DOCK7 (IntAct/BioGRID) [PMID 27173435]; DSC1 (BioGRID) [PMID 37689310]; DSG1 (BioGRID) [PMID 37689310]; DSP (BioGRID) [PMID 37689310]; DUSP10 (BioGRID) [PMID 28675297]; DYNLL1 (IntAct/BioGRID) [PMID 20360068, 27173435, 35271311]; DYNLL2 (IntAct/BioGRID) [PMID 27173435, 35271311].
DCAF7 interacts with DYRK1A (IntAct/BioGRID) [PMID 14593110, 20940704, 21777625, 23602568, 25342745, 27173435 and 12 more]; DYRK1B (IntAct/BioGRID/HPRD) [PMID 14593110, 20940704, 21777625, 23602568, 27307198, 27705803 and 4 more]; DYRK2 (BioGRID) [PMID 14593110]; E2F7 (IntAct) [PMID 35016035]; EDC3 (BioGRID) [PMID 37689310]; ENAH (IntAct/BioGRID) [PMID 27173435]; EP300 (IntAct/DIP/BioGRID) [PMID 25519132, 31753913, 35016035]; EPAS1 (BioGRID) [PMID 23275444]; EPS15L1 (IntAct/BioGRID) [PMID 27173435]; ERCC1 (BioGRID) [PMID 31493872]; ERCC4 (BioGRID) [PMID 31493872]; ERF (IntAct/BioGRID) [PMID 28514442, 33961781]; ESR1 (IntAct/BioGRID) [PMID 31527615]; FAF2 (IntAct/BioGRID) [PMID 18775313]; FAM117B (IntAct/BioGRID) [PMID 27173435, 33961781, 35271311]; FAM43A (BioGRID) [PMID 33961781]; FAM53C (IntAct/BioGRID) [PMID 27705803, 28514442, 33961781]; FANCD2OS (BioGRID) [PMID 33961781]; FBRS (IntAct/DIP/BioGRID) [PMID 25519132, 27705803, 28514442, 33961781, 35016035, 37689310]; FBRSL1 (IntAct/BioGRID) [PMID 27705803, 28514442, 33961781, 35016035, 37689310]; FBXL19 (BioGRID) [PMID 33961781]; FBXW11 (BioGRID) [PMID 25515538]; FGD5 (IntAct/BioGRID) [PMID 32203420]; FLII (IntAct) [PMID 35016035]; FLNA (BioGRID) [PMID 37689310].
DCAF7 interacts with FNTB (IntAct/BioGRID) [PMID 28514442, 33961781]; FOXA1 (BioGRID) [PMID 30572598]; FOXD4L6 (BioGRID) [PMID 33961781]; FOXK1 (IntAct/BioGRID) [PMID 27173435, 35016035]; FUT6 (BioGRID) [PMID 27307198]; FZR1 (BioGRID) [PMID 33306668]; GATA2 (IntAct/BioGRID) [PMID 35140242]; GATA3 (IntAct/BioGRID) [PMID 35140242]; GLCCI1 (IntAct/BioGRID) [PMID 27173435]; GPBP1L1 (IntAct/BioGRID) [PMID 27173435]; GRB10 (IntAct/BioGRID) [PMID 31980649]; GRK6 (IntAct/BioGRID) [PMID 32707033]; GTSE1 (IntAct/BioGRID) [PMID 26496610]; HDLBP (BioGRID) [PMID 36244648]; HIPK2 (IntAct/BioGRID) [PMID 20940704, 27307198, 33961781]; HSCB (IntAct) [PMID 24606901]; HSF1 (IntAct/BioGRID) [PMID 27173435]; HSPA1A (DIP) [PMID 20543829]; HSPA1B (DIP) [PMID 20543829]; HSPA5 (DIP) [PMID 20543829]; HTT (IntAct/BioGRID) [PMID 25959826, 32814053]; IGF2BP1 (DIP) [PMID 20543829]; INPP5E (IntAct/BioGRID) [PMID 27173435]; JAK3 (IntAct/BioGRID) [PMID 32707033]; JUN (IntAct) [PMID 25609649].
DCAF7 interacts with KDF1 (BioGRID) [PMID 32239614]; KDM6B (BioGRID) [PMID 30224337]; KIAA0232 (BioGRID) [PMID 33961781]; KIAA1671 (IntAct/BioGRID) [PMID 27173435]; KIF14 (BioGRID) [PMID 31586073]; KLF15 (IntAct/BioGRID) [PMID 35140242]; KLF3 (IntAct/BioGRID) [PMID 35140242]; KLK6 (IntAct) [PMID 32814053]; KNDC1 (BioGRID) [PMID 33961781]; KPLCE (BioGRID) [PMID 37689310]; KPRP (BioGRID) [PMID 37689310]; LAMP2 (IntAct) [PMID 32814053]; LATS2 (BioGRID) [PMID 24255178]; LGALS1 (BioGRID) [PMID 37689310]; LIG1 (BioGRID) [PMID 27573245]; LRCH2 (IntAct/BioGRID) [PMID 27173435]; LRCH3 (IntAct/BioGRID) [PMID 27173435]; LRRK2 (IntAct) [PMID 31046837]; LZTS2 (BioGRID) [PMID 29395067]; LZTS3 (BioGRID) [PMID 33961781]; MAP2K7 (IntAct/BioGRID) [PMID 32707033]; MAP3K1 (IntAct/DIP/BioGRID) [PMID 14743216, 20940704, 25342745]; MAP4K1 (IntAct/BioGRID) [PMID 32707033]; MAST1 (IntAct/BioGRID) [PMID 32707033]; MAU2 (BioGRID) [PMID 31010829].
DCAF7 interacts with MED23 (IntAct/BioGRID) [PMID 25281560]; MOV10 (DIP) [PMID 20543829]; MYC (BioGRID) [PMID 30415952, 35013218, 36424410]; NAPA (IntAct) [PMID 28877994]; NAPG (IntAct) [PMID 28877994]; NAXD (BioGRID) [PMID 33961781]; NCKIPSD (IntAct) [PMID 35016035]; NEDD8 (IntAct) [PMID 21145461]; NEK4 (IntAct/BioGRID) [PMID 25798074]; NET1 (IntAct/BioGRID) [PMID 27173435]; NFATC2 (BioGRID) [PMID 27637333]; NINL (IntAct/BioGRID) [PMID 26638075]; NIPBL (BioGRID) [PMID 31010829]; NMRAL1 (BioGRID) [PMID 31796584]; NOB1 (BioGRID) [PMID 37689310]; NR2C2 (BioGRID) [PMID 30463901]; NUDCD2 (BioGRID) [PMID 37689310]; NUMB (IntAct/BioGRID) [PMID 27173435]; NUP155 (BioGRID) [PMID 34079125]; OVOL2 (BioGRID) [PMID 35896951]; PAK6 (IntAct/BioGRID) [PMID 32707033]; PARD3 (IntAct/BioGRID) [PMID 14676191, 27173435]; PAX2 (IntAct/BioGRID) [PMID 35140242]; PAX7 (IntAct/BioGRID) [PMID 35140242]; PAX8 (IntAct/BioGRID) [PMID 35140242].
DCAF7 interacts with PAX9 (IntAct/BioGRID) [PMID 35140242]; PCARE (IntAct/BioGRID) [PMID 27173435]; PCGF1 (BioGRID) [PMID 24981860]; PCGF2 (DIP/BioGRID) [PMID 20543829, 24981860]; PCGF3 (IntAct/DIP/BioGRID) [PMID 24981860, 25519132, 27705803, 28514442, 33961781]; PCGF5 (IntAct/DIP/BioGRID) [PMID 24981860, 25519132, 27705803, 33961781]; PCGF6 (IntAct/DIP/BioGRID) [PMID 20543829, 25519132, 27705803]; PFDN1 (IntAct) [PMID 35016035]; PFDN2 (IntAct/BioGRID) [PMID 27705803, 35016035, 37689310]; PFDN4 (IntAct/BioGRID) [PMID 27705803, 35016035, 37689310]; PFDN5 (IntAct/BioGRID) [PMID 27705803, 35016035, 37689310]; PFDN6 (IntAct/BioGRID) [PMID 27705803, 35016035, 37689310]; PFKFB3 (IntAct) [PMID 35016035]; PHC2 (DIP) [PMID 20543829]; PHGDH (IntAct) [PMID 28877994]; PIK3R2 (IntAct) [PMID 28169297]; PKHD1 (BioGRID) [PMID 14676191, 27173435]; PKHD1L1 (DIP) [PMID 20543829]; PLEKHA4 (BioGRID) [PMID 31091453]; PLEKHA7 (IntAct) [PMID 28877994]; PLK1 (IntAct/BioGRID) [PMID 27173435, 32707033]; PNKD (BioGRID) [PMID 33961781]; POLR2C (BioGRID) [PMID 34079125]; PPFIBP1 (IntAct/BioGRID) [PMID 27173435]; PPP1CA (IntAct/BioGRID) [PMID 27173435].
DCAF7 interacts with PPP1CB (IntAct/BioGRID) [PMID 27173435]; PPP1CC (BioGRID) [PMID 30344098]; PPP4R1 (BioGRID) [PMID 37689310]; PRKAA2 (IntAct/BioGRID) [PMID 32707033]; PRKACA (IntAct/BioGRID) [PMID 23455922]; PRKACB (IntAct/BioGRID) [PMID 23455922]; PRKCI (IntAct/BioGRID) [PMID 27173435]; PRKN (IntAct/BioGRID) [PMID 32814053, 35509820]; PRMT1 (BioGRID) [PMID 37689310]; PTCHD1 (IntAct) [PMID 36769003]; PTPDC1 (IntAct/BioGRID) [PMID 27173435, 28675297]; PTPN11 (BioGRID) [PMID 28675297]; PTPN7 (BioGRID) [PMID 28675297]; PWP2 (BioGRID) [PMID 30217970]; QPCTL (IntAct) [PMID 35016035]; RAB3IP (IntAct/BioGRID) [PMID 27173435]; RACK1 (BioGRID) [PMID 37689310]; RAD54L2 (IntAct/BioGRID) [PMID 26412716, 28514442, 33961781]; RAF1 (BioGRID) [PMID 36244648]; RB1 (IntAct) [PMID 35016035]; RBL1 (IntAct) [PMID 35016035]; RBL2 (IntAct) [PMID 35016035]; RBM11 (BioGRID) [PMID 37689310]; RBM14 (DIP) [PMID 25519132]; RBMS2 (BioGRID) [PMID 37689310].
DCAF7 interacts with RECQL4 (BioGRID) [PMID 29229926]; RERE (DIP) [PMID 25519132]; RICTOR (BioGRID) [PMID 35973513]; RIGI (BioGRID) [PMID 32513696]; RIN3 (IntAct/BioGRID) [PMID 32552912]; RING1 (IntAct/DIP/BioGRID) [PMID 20543829, 25519132, 27705803, 33961781]; RNF113A (BioGRID) [PMID 35819319]; RNF169 (IntAct/BioGRID) [PMID 28325877, 28514442, 30979931, 33961781]; RNF2 (IntAct/DIP/BioGRID) [PMID 20543829, 24457600, 25519132, 27705803, 33961781]; ROCK1 (IntAct) [PMID 35016035]; RPN1 (IntAct) [PMID 28877994]; RPRD1B (IntAct) [PMID 28877994]; RPS4X (BioGRID) [PMID 37689310]; RPS6KA5 (IntAct/BioGRID) [PMID 32707033]; RPSA (IntAct) [PMID 28877994]; RRBP1 (IntAct) [PMID 28877994]; RSPRY1 (IntAct) [PMID 28877994]; RUFY1 (BioGRID) [PMID 36282215]; RYBP (IntAct/DIP/BioGRID) [PMID 24981860, 25519132, 27705803, 28514442, 33961781, 34316702]; S100A7 (BioGRID) [PMID 37689310]; S100A9 (BioGRID) [PMID 37689310]; SAFB (IntAct) [PMID 28877994]; SDC4 (IntAct) [PMID 28877994]; SEC13 (IntAct) [PMID 28877994]; SEC23A (IntAct) [PMID 28877994].
DCAF7 interacts with SEC23B (IntAct) [PMID 28877994]; SEC24C (IntAct) [PMID 28877994]; SEH1L (IntAct) [PMID 28877994]; SEMA7A (IntAct) [PMID 28877994]; SEPHS1 (IntAct) [PMID 28877994]; SEPTIN2 (IntAct) [PMID 28877994]; SEPTIN7 (IntAct) [PMID 28877994]; SERPINH1 (IntAct) [PMID 28877994]; SET (IntAct) [PMID 28877994]; SETD1A (IntAct) [PMID 28877994]; SF1 (IntAct) [PMID 28877994]; SFN (IntAct/BioGRID) [PMID 15778465]; SFPQ (IntAct) [PMID 28877994]; SGF29 (IntAct) [PMID 28877994]; SGTA (IntAct) [PMID 28877994]; SH3GL1 (IntAct) [PMID 28877994]; SH3KBP1 (IntAct) [PMID 28877994]; SHKBP1 (IntAct) [PMID 28877994]; SHMT1 (IntAct) [PMID 35016035]; SIK1 (IntAct/BioGRID) [PMID 32707033]; SIPA1L3 (IntAct) [PMID 28877994]; SIRT7 (BioGRID) [PMID 28886238]; SKI (BioGRID) [PMID 25670202]; SKP1 (IntAct/BioGRID) [PMID 27173435]; SLBP (IntAct) [PMID 28877994].
DCAF7 interacts with SLC16A11 (IntAct) [PMID 28666119]; SMAD2 (IntAct/BioGRID) [PMID 18729074]; SMAD3 (IntAct/BioGRID) [PMID 18729074]; SMARCAL1 (IntAct/BioGRID) [PMID 28514442, 33961781]; SMN1 (IntAct) [PMID 28877994]; SMN2 (IntAct) [PMID 28877994]; SMTN (IntAct) [PMID 28877994]; SNRNP70 (IntAct) [PMID 28877994]; SNW1 (IntAct) [PMID 28877994]; SNX9 (IntAct) [PMID 28877994]; SOCS7 (BioGRID) [PMID 33961781]; SORBS1 (IntAct) [PMID 28877994]; SORBS2 (IntAct) [PMID 28877994]; SOWAHA (IntAct/BioGRID) [PMID 27705803, 28514442, 33961781]; SOWAHB (BioGRID) [PMID 33961781]; SOWAHC (IntAct/BioGRID) [PMID 27705803, 28514442, 33961781, 35016035, 37689310]; SOX10 (IntAct/BioGRID) [PMID 35140242]; SOX2 (IntAct/BioGRID) [PMID 35140242]; SOX5 (IntAct/BioGRID) [PMID 35140242]; SOX6 (IntAct/BioGRID) [PMID 35140242]; SP100 (BioGRID) [PMID 31753913]; SP7 (IntAct/BioGRID) [PMID 35140242]; SPINT1 (IntAct) [PMID 28877994]; SPTAN1 (IntAct) [PMID 28877994]; SPTBN1 (IntAct) [PMID 28877994].
DCAF7 interacts with SQSTM1 (IntAct) [PMID 28877994]; SRC (IntAct) [PMID 28877994]; SRRM2 (IntAct/BioGRID) [PMID 28877994, 37689310]; SRRT (IntAct) [PMID 28877994]; SSR1 (IntAct) [PMID 28877994]; STK17A (BioGRID) [PMID 36736316]; STK17B (BioGRID) [PMID 36736316]; STK38 (IntAct/BioGRID) [PMID 32707033]; STOML2 (IntAct) [PMID 28877994]; STON2 (IntAct) [PMID 28877994]; SVIL (BioGRID) [PMID 33961781]; TARDBP (IntAct) [PMID 32814053]; TBXT (IntAct/BioGRID) [PMID 35140242]; TCP1 (IntAct/BioGRID) [PMID 25342745, 27705803, 28514442, 33961781, 35016035, 37689310]; TFAP2A (IntAct) [PMID 24835590]; TIPARP (BioGRID) [PMID 35439318]; TJP1 (BioGRID) [PMID 33961781]; TLE3 (DIP) [PMID 25519132]; TLX1 (IntAct/BioGRID) [PMID 35140242]; TLX2 (IntAct/BioGRID) [PMID 35140242]; TLX3 (IntAct/BioGRID) [PMID 35140242]; TNIP2 (BioGRID) [PMID 27609421]; TOLLIP (BioGRID) [PMID 33545068]; TP53 (BioGRID) [PMID 23443559]; TPT1 (BioGRID) [PMID 28846114].
DCAF7 interacts with TRAF1 (BioGRID) [PMID 25996949]; TRAF3 (IntAct/BioGRID) [PMID 22792062, 34591642]; TRIM25 (IntAct/BioGRID) [PMID 28169297, 29117863]; TRIM33 (BioGRID) [PMID 31753913]; TRIM66 (BioGRID) [PMID 31753913]; TRIM67 (BioGRID) [PMID 36215168]; TROAP (IntAct/BioGRID) [PMID 27705803, 28514442, 33961781]; TUBA1A (IntAct) [PMID 27291054]; TUBB3 (IntAct) [PMID 27291054]; TUBG1 (IntAct/BioGRID) [PMID 29568061]; TULP3 (BioGRID) [PMID 33187986]; TXNDC5 (IntAct/BioGRID) [PMID 27173435]; TXNDC9 (BioGRID) [PMID 37689310]; VBP1 (IntAct/BioGRID) [PMID 27705803, 35016035, 37689310]; VCP (BioGRID) [PMID 23443559]; WDR5 (DIP) [PMID 25519132]; WWOX (BioGRID) [PMID 24550385]; XPO1 (BioGRID) [PMID 26673895]; XRN2 (IntAct/BioGRID) [PMID 27173435]; YAF2 (IntAct/DIP/BioGRID) [PMID 25519132, 27705803, 28514442, 33961781]; YWHAB (IntAct/BioGRID) [PMID 24255178]; YWHAE (IntAct/BioGRID) [PMID 17979178, 27173435]; YWHAG (IntAct/BioGRID/HPRD) [PMID 15324660, 36931259]; YWHAH (IntAct/BioGRID) [PMID 14676191, 17979178, 36931259]; YWHAZ (IntAct/BioGRID) [PMID 14676191].
DCAF7 interacts with ZNF217 (IntAct) [PMID 35016035]; ZNF503 (IntAct/BioGRID) [PMID 27705803, 28514442, 33961781, 35016035]; ZNF516 (IntAct) [PMID 35016035]; ZNF532 (BioGRID) [PMID 37689310]; ZNF608 (DIP) [PMID 25519132]; ZNF609 (DIP) [PMID 25519132]; ZNF703 (IntAct/BioGRID) [PMID 21328542, 27705803, 28514442, 33961781, 35016035, 37689310]; ZNF750 (BioGRID) [PMID 25228645]; ZRANB1 (BioGRID) [PMID 35944360].
DCAF7 is in a complex with CUL4A (IntAct) [PMID 14681455, 16949367]; CUL4B (IntAct) [PMID 14681455, 16949367]; DDB1 (IntAct) [PMID 14681455, 16949367]; RBX1 (IntAct) [PMID 14681455, 16949367].